# microtubule plus-end

Organism: Homo sapiens
Source: Harmonizome dataset COMPARTMENTS Curated Protein Localization Evidence Scores
Set type: cellular component
Association: protein-cellular component associations by integrating evidence from manual literature curation
Measurement: association by literature curation

The growing (plus) end of a microtubule. In vitro, microtubules polymerize more quickly at the plus end than at the minus end. In vivo, microtubule growth occurs only at the plus end, and the plus end switches between periods of growth and shortening, a behavior known as dynamic instability. (Gene Ontology, GO_0035371)

Genes (12):
DST, SPAG5, KIF2C, KNSTRN, KIF18B, CLIP2, MLPH, MAPRE2, MAPRE3, MAPRE1, APC, MYO5A
